primordial germ cell migration
Xenopus tropicalis, Gene Ontology annotations

The orderly movement of a cell specialized to produce haploid gametes through the embryo from its site of production to the place where the gonads will form.

Identifier: GO:0008354
Synonyms: embryonic germ cell migration
Parent terms: is a cell migration; part of gamete generation
Aspect: biological process
Evidence codes: ISS sequence or structural similarity

Genes annotated directly (2):
- cxcr4 (C-X-C motif chemokine receptor 4): acts upstream of or within, ISS
- dazl (deleted in azoospermia-like): acts upstream of or within, ISS
